Phenotype: Increased urine alpha-ketoglutarate concentration
Species: Homo sapiens
Database: Human Phenotype Ontology gene annotations
Description: A greater than normal concentration of 2-oxoglutaric acid in the urine.
Identifier: HP:0012402
Synonyms: Elevated urinary 2-oxoglutarate
Parent terms: is a Abnormal urine alpha-ketoglutarate concentration

Genes with this phenotype in their diseases (15):
- PCK1 (phosphoenolpyruvate carboxykinase 1): Phosphoenolpyruvate carboxykinase deficiency (ORPHA:2880, frequent)
- NFU1 (NFU1 iron-sulfur cluster scaffold): multiple mitochondrial dysfunctions syndrome 1 (OMIM:605711, 1/1)
- SLC25A1 (solute carrier family 25 member 1): D,L-2-hydroxyglutaric aciduria (OMIM:615182, 9/11)
- PCK2 (phosphoenolpyruvate carboxykinase 2, mitochondrial): Phosphoenolpyruvate carboxykinase deficiency (ORPHA:2880, frequent)
- GLUD1 (glutamate dehydrogenase 1): Hyperinsulinism-hyperammonemia syndrome (ORPHA:35878, frequent)
- ATP6V1B2 (ATPase H+ transporting V1 subunit B2): DOORS syndrome (ORPHA:79500, frequent)
- COX16 (cytochrome c oxidase assembly factor COX16): mitochondrial complex IV deficiency, nuclear type 22 (OMIM:619355, 1/2)
- DLD (dihydrolipoamide dehydrogenase): Pyruvate dehydrogenase E3 deficiency (ORPHA:2394, frequent)
- FH (fumarate hydratase): Fumaric aciduria (ORPHA:24, occasional)
- TPK1 (thiamin pyrophosphokinase 1): childhood encephalopathy due to thiamine pyrophosphokinase deficiency (OMIM:614458, 4/5)
- SLC13A3 (solute carrier family 13 member 3): leukoencephalopathy, acute reversible, with increased urinary alpha-ketoglutarate (OMIM:618384, 1/2)
- PIGB (phosphatidylinositol glycan anchor biosynthesis class B): developmental and epileptic encephalopathy, 80 (OMIM:618580, 2/14)
- ALDH4A1 (aldehyde dehydrogenase 4 family member A1): Hyperprolinemia type 2 (ORPHA:79101, very frequent)
- SDHB (succinate dehydrogenase complex iron sulfur subunit B): mitochondrial complex 2 deficiency, nuclear type 4 (OMIM:619224, 1/1)
- TBC1D24 (TBC1 domain family member 24): DOORS syndrome (OMIM:220500); DOORS syndrome (ORPHA:79500, frequent)
